# ARC complex

Organism: Aspergillus nidulans FGSC A4
Source: Gene Ontology annotations
Aspect: cellular component
Evidence codes: IEA electronic annotation

A ribonucleoprotein complex that contains members of the Argonaute family of proteins, additional protein subunits, and duplex siRNA; required for heterochromatin assembly and siRNA generation. Possibly involved in the conversion of ds siRNA to ss siRNA.

Genes annotated directly (1):
- ANIA_00157 (uncharacterized protein): part of, IEA

Identifier: GO:0033167
Synonyms: argonaute siRNA chaperone complex
Parent terms: is a RNAi effector complex; is a nuclear protein-containing complex
